microRNA set: TRIM36
Species: Homo sapiens
Database: miEAA, miRTarBase mature

microRNAs (18):
- hsa-miR-7849-3p
- hsa-miR-367-3p
- hsa-miR-510-3p
- hsa-miR-132-3p
- hsa-miR-494-3p
- hsa-miR-624-3p
- hsa-miR-92b-3p
- hsa-miR-363-3p
- hsa-miR-142-3p
- hsa-miR-128-3p
- hsa-miR-32-5p
- hsa-miR-4699-3p
- hsa-miR-92a-3p
- hsa-miR-26b-5p
- hsa-miR-4464
- hsa-miR-25-3p
- hsa-miR-4457
- hsa-miR-4748
